Set: Disseminated Intravascular Coagulation
Species: Homo sapiens
Database: Harmonizome dataset DisGeNET Gene-Disease Associations
Link: https://www.disgenet.org/browser/0/1/0/C0012739
Set type: disease
Association: gene-disease associations curated from genetic association studies
Measurement: genetic association by data aggregation from genome-wide association and other genetic association studies

Genes (110):
ADAMTS13 AGRP ALB ALK ANGPT2 ANXA5 APOH ARTN ASPG ATXN3 BCOR BRAF BTBD8 CABIN1 CD14 CD34 CD46 CEACAM8 CFH CFI CLDN10 COL4A2 COLEC11 COX8A CPB2
CRP DNAI2 EGF EGFR EPHB2 F10 F13A1 F2 F2R F3 F5 F7 FCRL6 FGA FIP1L1 GPT HGF HLA-DOA HMGB1 HMOX1 IFNG IL10 IL1B IL4I1 IL6
IL7 IRF2BP2 MAPK1 MAPK14 MAPK8 MASP1 MB MBL2 MMP10 MPO MUC1 NABP1 NCAM1 NLRC4 NPM1 NRAS NUMA1 OTOR OXT PC PLAT PLD1 PLG PMEL PML
PRH1 PRH2 PRKAR1A PROC PROCR PROS1 PTAFR RARA RHOF RNF34 SDC1 SELL SERPINC1 SERPIND1 SERPINE1 SH3BP4 SLC17A5 SLC25A10 STAT3 STAT5B STIL TAL1 TAT TBL1XR1 TEK
TFPI THBD TLR4 TNF VEGFA VPS51 VTN VWF ZBTB16 ZFP36
